# PD148574

Organism: Homo sapiens
Source: Probes & Drugs

Targets (8):
- NPC1 (NPC intracellular cholesterol transporter 1): biochemical pActivity 5.55
- SMN1 (survival of motor neuron 1, telomeric): biochemical pActivity 4.95
- HPGD (15-hydroxyprostaglandin dehydrogenase): biochemical pActivity 4.9
- HSD17B10 (hydroxysteroid 17-beta dehydrogenase 10): biochemical pActivity 4.9
- RAB9A (RAB9A, member RAS oncogene family): biochemical pActivity 5.6
- ALDH1A1 (aldehyde dehydrogenase 1 family member A1): biochemical pActivity 4.65
- TP53 (tumor protein p53): biochemical pActivity 5.5
- RORC (RAR related orphan receptor C): biochemical pActivity 4.45
